microRNA set: NRCAM
Species: Homo sapiens
Database: miEAA, miRTarBase mature

microRNAs (2):
- hsa-miR-4282
- hsa-miR-708-5p
